# pigment granule organization (GO:0048753)

Organism: Mus musculus
Source: miEAA, GO Annotations indirect mature

microRNAs (23):
mmu-miR-1187, mmu-miR-15a-5p, mmu-miR-16-5p, mmu-miR-181a-5p, mmu-miR-1904, mmu-miR-195a-5p, mmu-miR-204-5p, mmu-miR-210-3p, mmu-miR-3098-3p, mmu-miR-3105-3p, mmu-miR-340-5p, mmu-miR-34a-5p, mmu-miR-429-3p, mmu-miR-449a-5p, mmu-miR-466a-5p, mmu-miR-466d-5p, mmu-miR-466e-5p, mmu-miR-466i-5p, mmu-miR-466k, mmu-miR-466l-5p, mmu-miR-466p-5p, mmu-miR-497a-5p, mmu-miR-503-5p
